Organism: Mus musculus
Source: Gene Ontology annotations
Aspect: molecular function
Evidence codes: IBA biological aspect of ancestor; IDA direct assay; IEA electronic annotation; IMP mutant phenotype; ISO sequence orthology; ISS sequence or structural similarity

Genes annotated directly (4):
- Gaa (glucosidase, alpha, acid): enables, IMP (occurs in heart) PMID:11328962; IMP (occurs in heart) PMID:11590121; IMP (occurs in lung) PMID:11590121; IMP (occurs in liver) PMID:11590121; 24 more
- Ganc (glucosidase, alpha; neutral C): enables, IDA PMID:1914521; IEA; IBA
- Mgam (maltase-glucoamylase): enables, IDA PMID:12150962; IBA; IEA; ISO
- Sis (sucrase isomaltase): enables, ISS; ISO

GO term: alpha-1,4-glucosidase activity
Catalysis of the hydrolysis of terminal, non-reducing alpha-(1->4)-linked alpha-D-glucose residues with release of alpha-D-glucose.
Identifier: GO:0004558
Parent terms: is a alpha-glucosidase activity
